Prostatic Diseases
Homo sapiens, Enrichr library DisGeNET

Set type: genes associated with a disease
Resource: https://www.disgenet.org

Genes (37):
ADAM10, AIM2, AR, BCL2, CYP17A1, DHRS9, EGF, ERG, FAS, FASN, FGF2, FLT4, FLVCR1, FOS, GADD45A, GDF15, GJB2, GLCE, IGF1, KLK3, MSMB, NOS2, NPEPPS, NPY, OXT,
PLAG1, PROS1, PSAT1, PTEN, RMC1, SERPINA3, SLC2A6, SLC2A9, SLC30A4, SRD5A2, TGFB1, VEGFD
